# resistance to chemicals: increased (actinomycin D)

Organism: Saccharomyces cerevisiae S288C
Source: Saccharomyces Genome Database phenotype annotations

Genes whose perturbation gives this phenotype (156):
- AAG1: null, homozygous diploid, competitive growth PMID:16738548
- ABF2: null, homozygous diploid, competitive growth PMID:16738548
- ADH3 (alcohol dehydrogenase ADH3): null, homozygous diploid, competitive growth PMID:16738548
- AEP1: null, homozygous diploid, competitive growth PMID:16738548
- AFT2: null, homozygous diploid, competitive growth PMID:16738548
- AIM10: null, homozygous diploid, competitive growth PMID:16738548
- AIM11: null, homozygous diploid, competitive growth PMID:16738548
- ARD1: null, homozygous diploid, competitive growth PMID:16738548
- ARP6: null, homozygous diploid, competitive growth PMID:16738548
- ATP11: null, homozygous diploid, competitive growth PMID:16738548
- ATP2: null, homozygous diploid, competitive growth PMID:16738548
- ATP7: null, homozygous diploid, competitive growth PMID:16738548
- BRP1 (Brp1p): null, homozygous diploid, competitive growth PMID:16738548
- BRR1: null, homozygous diploid, competitive growth PMID:16738548
- CAP1: null, homozygous diploid, competitive growth PMID:16738548
- CCC2: null, homozygous diploid, competitive growth PMID:16738548
- CCM1: null, homozygous diploid, competitive growth PMID:16738548
- COX16 (Cox16p): null, homozygous diploid, competitive growth PMID:16738548
- CRD1: null, homozygous diploid, competitive growth PMID:16738548
- DEG1: null, homozygous diploid, competitive growth PMID:16738548
- EAF7: null, homozygous diploid, competitive growth PMID:16738548
- ECM14: null, homozygous diploid, competitive growth PMID:16738548
- ECM18: null, homozygous diploid, competitive growth PMID:16738548
- EFT2: null, homozygous diploid, competitive growth PMID:16738548
- EPS1: null, homozygous diploid, competitive growth PMID:16738548
- EUG1: null, homozygous diploid, competitive growth PMID:16738548
- FET4: null, homozygous diploid, competitive growth PMID:16738548
- FIG4: null, homozygous diploid, competitive growth PMID:16738548
- FTR1: null, homozygous diploid, competitive growth PMID:16738548
- GDB1: null, homozygous diploid, competitive growth PMID:16738548
- GDS1: null, homozygous diploid, competitive growth PMID:16738548
- GEP4: null, homozygous diploid, competitive growth PMID:16738548
- GIM4: null, homozygous diploid, competitive growth PMID:16738548
- GPP1: null, homozygous diploid, competitive growth PMID:16738548
- GTF1: null, homozygous diploid, competitive growth PMID:16738548
- GTR1: null, homozygous diploid, competitive growth PMID:16738548
- GTR2: null, homozygous diploid, competitive growth PMID:16738548
- HFA1: null, homozygous diploid, competitive growth PMID:16738548
- IBA57: null, homozygous diploid, competitive growth PMID:16738548
- ICT1: null, homozygous diploid, competitive growth PMID:16738548
- IES2: null, homozygous diploid, competitive growth PMID:16738548
- IKI3: null, homozygous diploid, competitive growth PMID:16738548
- ISR1: null, homozygous diploid, competitive growth PMID:16738548
- IXR1: null, homozygous diploid, competitive growth PMID:16738548
- KGD1: null, homozygous diploid, competitive growth PMID:16738548
- LAT1: null, homozygous diploid, competitive growth PMID:16738548
- LDB19 (Ldb19p): null, homozygous diploid, competitive growth PMID:16738548
- LST4: null, homozygous diploid, competitive growth PMID:16738548
- LST7: null, homozygous diploid, competitive growth PMID:16738548
- LYS9: null, homozygous diploid, competitive growth PMID:16738548
- MAM3: null, homozygous diploid, competitive growth PMID:16738548
- MCX1 (Mcx1p): null, homozygous diploid, competitive growth PMID:16738548
- MDM34: null, homozygous diploid, competitive growth PMID:16738548
- MEH1: null, homozygous diploid, competitive growth PMID:16738548
- MGM101: null, homozygous diploid, competitive growth PMID:16738548
- MIR1: null, homozygous diploid, competitive growth PMID:16738548
- MMR1: null, homozygous diploid, competitive growth PMID:16738548
- MOG1: null, homozygous diploid, competitive growth PMID:16738548
- MRM1: null, homozygous diploid, competitive growth PMID:16738548
- MRP2: null, homozygous diploid, competitive growth PMID:16738548
- MRP21: null, homozygous diploid, competitive growth PMID:16738548
- MRPL17: null, homozygous diploid, competitive growth PMID:16738548
- MRPL22: null, homozygous diploid, competitive growth PMID:16738548
- MRPL28: null, homozygous diploid, competitive growth PMID:16738548
- MRPL7: null, homozygous diploid, competitive growth PMID:16738548
- MRPL9: null, homozygous diploid, competitive growth PMID:16738548
- MRPS28: null, homozygous diploid, competitive growth PMID:16738548
- MSM1: null, homozygous diploid, competitive growth PMID:16738548
- MSW1 (tryptophan--tRNA ligase MSW1): null, homozygous diploid, competitive growth PMID:16738548
- MTM1: null, homozygous diploid, competitive growth PMID:16738548
- MYG1: null, homozygous diploid, competitive growth PMID:16738548
- NIP100: null, homozygous diploid, competitive growth PMID:16738548
- NST1: null, homozygous diploid, competitive growth PMID:16738548
- NUP60: null, homozygous diploid, competitive growth PMID:16738548
- PAC10: null, homozygous diploid, competitive growth PMID:16738548
- PDA1: null, homozygous diploid, competitive growth PMID:16738548
- PDX3: null, homozygous diploid, competitive growth PMID:16738548
- PET100: null, homozygous diploid, competitive growth PMID:16738548
- PET112: null, homozygous diploid, competitive growth PMID:16738548
- PET123: null, homozygous diploid, competitive growth PMID:16738548
- PET130: null, homozygous diploid, competitive growth PMID:16738548
- PET309: null, homozygous diploid, competitive growth PMID:16738548
- PET54: null, homozygous diploid, competitive growth PMID:16738548
- PEX13 (peroxin PEX13): null, homozygous diploid, competitive growth PMID:16738548
- PEX4: null, homozygous diploid, competitive growth PMID:16738548
- PFD1: null, homozygous diploid, competitive growth PMID:16738548
- QRI5: null, homozygous diploid, competitive growth PMID:16738548
- RML2: null, homozygous diploid, competitive growth PMID:16738548
- RPE1: null, homozygous diploid, competitive growth PMID:16738548
- RPL24A: null, homozygous diploid, competitive growth PMID:16738548
- RPL24B: null, homozygous diploid, competitive growth PMID:16738548
- RPL2A: null, homozygous diploid, competitive growth PMID:16738548
- RPL34A: null, homozygous diploid, competitive growth PMID:16738548
- RPL35B: null, homozygous diploid, competitive growth PMID:16738548
- RPL36A: null, homozygous diploid, competitive growth PMID:16738548
- RPL37B (60S ribosomal protein eL37 RPL37B): null, homozygous diploid, competitive growth PMID:16738548
- RPL40B (ubiquitin-60S ribosomal protein eL40 RPL40B fusion protein): null, homozygous diploid, competitive growth PMID:16738548
- RPL4A: null, homozygous diploid, competitive growth PMID:16738548
- RPL6B: null, homozygous diploid, competitive growth PMID:16738548
- RPL9A: null, homozygous diploid, competitive growth PMID:16738548
- RPS0A: null, homozygous diploid, competitive growth PMID:16738548
- RPS14A: null, homozygous diploid, competitive growth PMID:16738548
- RPS23A: null, homozygous diploid, competitive growth PMID:16738548
- RPS24A: null, homozygous diploid, competitive growth PMID:16738548
- RPS26B (40S ribosomal protein eS26 RPS26B): null, homozygous diploid, competitive growth PMID:16738548
- RPS30A: null, homozygous diploid, competitive growth PMID:16738548
- RPS30B: null, homozygous diploid, competitive growth PMID:16738548
- RSM19: null, homozygous diploid, competitive growth PMID:16738548
- RSM22: null, homozygous diploid, competitive growth PMID:16738548
- RTC1: null, homozygous diploid, competitive growth PMID:16738548
- RTG2: null, homozygous diploid, competitive growth PMID:16738548
- RTG3: null, homozygous diploid, competitive growth PMID:16738548
- RTR1: null, homozygous diploid, competitive growth PMID:16738548
- RXT2: null, homozygous diploid, competitive growth PMID:16738548
- SGF73 (deubiquitination module subunit SGF73): null, homozygous diploid, competitive growth PMID:16738548
- SHE9 (She9p): null, homozygous diploid, competitive growth PMID:16738548
- SIN4: null, homozygous diploid, competitive growth PMID:16738548
- SIZ1 (SUMO ligase SIZ1): null, homozygous diploid, competitive growth PMID:16738548
- SKY1: null, homozygous diploid, competitive growth PMID:16738548
- SLM5 (asparagine--tRNA ligase SLM5): null, homozygous diploid, competitive growth PMID:16738548
- SPT8 (SAGA complex subunit SPT8): null, homozygous diploid, competitive growth PMID:16738548
- SSL2: overexpression, classical genetics PMID:14741713
- SSN2: null, homozygous diploid, competitive growth PMID:16738548
- SSN3: null, homozygous diploid, competitive growth PMID:16738548
- SWC5: null, homozygous diploid, competitive growth PMID:16738548
- SWM2: null, homozygous diploid, competitive growth PMID:16738548
- SWR1: null, homozygous diploid, competitive growth PMID:16738548
- SYO1: null, homozygous diploid, competitive growth PMID:16738548
- THI6: null, homozygous diploid, competitive growth PMID:16738548
- TOM5: null, homozygous diploid, competitive growth PMID:16738548
- TOM70: null, homozygous diploid, competitive growth PMID:16738548
- TRF5: null, homozygous diploid, competitive growth PMID:16738548
- TRM1: null, homozygous diploid, competitive growth PMID:16738548
- TRM9: null, homozygous diploid, competitive growth PMID:16738548
- TSR3 (ribosome biogenesis protein TSR3): null, homozygous diploid, competitive growth PMID:16738548
- UBC4: null, homozygous diploid, competitive growth PMID:16738548
- UPS1: null, homozygous diploid, competitive growth PMID:16738548
- URA1: null, homozygous diploid, competitive growth PMID:16738548
- URA7: null, homozygous diploid, competitive growth PMID:16738548
- VAC17: null, homozygous diploid, competitive growth PMID:16738548
- VID28: null, homozygous diploid, competitive growth PMID:16738548
- YAF9: null, homozygous diploid, competitive growth PMID:16738548
- YDL062W: null, homozygous diploid, competitive growth PMID:16738548
- YDR269C: null, homozygous diploid, competitive growth PMID:16738548
- YDR271C: null, homozygous diploid, competitive growth PMID:16738548
- YGL072C: null, homozygous diploid, competitive growth PMID:16738548
- YIL060W: null, homozygous diploid, competitive growth PMID:16738548
- YIL067C (uncharacterized protein): null, homozygous diploid, competitive growth PMID:16738548
- YKE2: null, homozygous diploid, competitive growth PMID:16738548
- YMR031W-A: null, homozygous diploid, competitive growth PMID:16738548
- YMR193C-A: null, homozygous diploid, competitive growth PMID:16738548
- YNL109W: null, homozygous diploid, competitive growth PMID:16738548
- YNL184C: null, homozygous diploid, competitive growth PMID:16738548
- YNL324W: null, homozygous diploid, competitive growth PMID:16738548
- YPR084W: null, homozygous diploid, competitive growth PMID:16738548
- YTA7: null, homozygous diploid, competitive growth PMID:16738548

Parent terms: is a resistance to chemicals: increased
